# PMC8438179-DataSheet1.xlsx-Import Down CoV NHBE Vs Mock NH-Unnamed 1

Organism: Homo sapiens
Source: Enrichr library Rummagene signatures
Set type: gene sets mined from supplementary tables of open-access papers
Resource: https://rummagene.com/

Labelled down (234):
SPARC, KIF14, CDH2, DYNC1H1, DMAC2L, PLAT, CTSC, ITGB5, FABP5, SACS, CBR3, ALDH1A1, USP7, RCAN1, CLTC, NR2F2, SFPQ, TGFBR2, TFPI, TAF15, CENPF, RPS11, PLK1, SPTBN1, IMPDH2,
DCXR, NNT, CXCL3, LANCL1, JARID2, G6PC3, SERPINE2, CSGALNACT1, TBC1D4, POLA1, TOP2B, ACAT1, ARPC1B, AMFR, PRSS23, STMN1, SMARCC1, DDIT4, MBNL1, PIK3R1, SORD, MCAM, HNRNPD, TMEM135, HSP90AA4P,
BNIP3, FOLR1, CIT, PCOLCE2, SLK, LAMA4, ETV1, IGF1R, UBE2N, POLE2, DKK1, TPM1, LGALS1, IL6ST, ECI2, UBE2NL, NPC2, BLMH, LAMC1, LYPLA1, EPB41L2, PPP3CA, CCNA2, PPARG, TUBB,
UBE2E1, ARL6IP1, WWTR1, GPD1L, RAD23B, INPP4B, TMX4, MEGF9, GDI2, ASPH, HSPA8, AKR1C3, NET1, SLC4A4, TMEM47, PCM1, ANXA3, PAM, MAGED1, SRPX, MNAT1, NUP85, AMD1, IGFBP3, PSCA,
CDH19, COL4A1, TSPAN13, TGFBI, CDKN3, S100A2, BNIP3L, SKIC8, CXCL2, CYBA, ANP32E, GTF2H5, LAMB1, ANXA6, MELK, SLC16A3, ADD3, CAV2, NQO1, BAZ1A, AKR1C1, NUCKS1, TFF3, ITGA6, PAN2,
EFCAB11, PFKP, ERBB3, NOTCH2, ATP1B1, ARPC1A, VRK1, TNC, TSPAN3, ALDH1A3, DLGAP5, LEF1, CBFB, CHSY1, TBC1D5, APOD, CHST11, GMDS, ADI1, ARL6IP5, TLE1, RHOBTB3, CST3, ANXA7, SNRPF,
HSD17B4, SRSF3, CXCL1, HIGD1A, HLTF, DAG1, LGALS3BP, ZMYND8, LBR, ACOT7, ATF1, FABP5P3, STOM, GPATCH8, CIRBP, JAK1, OXCT1, OSBPL8, CRTAP, KIF15, SLC1A1, UAP1, TIAM1, PHLDA1, GALNT7,
ADK, CXCL14, PGM1, KIF20A, TASOR, SLIRP, MKI67, HNRNPA2B1, HMGA2, SIX1, CCND1, SKP1, PBK, NCAPG2, MYOF, NME4, MOK, LSM3, DCPS, S100A10, TBC1D16, SNX10, SLC26A2, S100A4, SMC4,
RHOA, DDX10, CHPT1, SYNM, COL4A2, GLB1, FSTL1, HSP90AA1, CENPA, BCLAF1, AKAP7, IGFBP4, SLC16A7, PTPN12, ME1, ALDOA, ELK3, TIMP4, ALCAM, CD59, CAPNS1, NIT2, RPA3, CEP170, AHNAK,
INPP5F, ANXA1, SERPINA3, CDC123, AKR1C2, AKR1C4, CMTM6, SLC25A13, TACC3

Study: PMC8438179
